Organism: Homo sapiens
Source: miEAA, NPInter mature

microRNAs (9):
- hsa-miR-374a-3p
- hsa-miR-32-3p
- hsa-miR-374b-3p
- hsa-miR-148b-3p
- hsa-miR-369-3p
- hsa-miR-4273
- hsa-miR-376a-5p
- hsa-miR-942-5p
- hsa-miR-192-3p

microRNA set: GTF3C3
